NSC-23180
Homo sapiens, Probes & Drugs

Targets (8):
- F12 (coagulation factor XII): biochemical pActivity 6.97
- DLAT (dihydrolipoamide S-acetyltransferase): biochemical pActivity 6.16
- ACHE (acetylcholinesterase (Yt blood group)): biochemical pActivity 6.07
- CYSH: biochemical pActivity 5.17
- BCHE (butyrylcholinesterase): biochemical pActivity 5.78
- LPDC: biochemical pActivity 6.19
- S100A4 (S100 calcium binding protein A4): biochemical pActivity 6.3
- PTPRC (protein tyrosine phosphatase receptor type C): biochemical pActivity 5.62
